Organism: Homo sapiens
Source: ChEA3 tissue library, all tissues
Content: genes co-expressed with the factor in samples of this tissue

Co-expressed genes (300):
ACIN1, HNRNPA3, RAD23B, U2AF2, NOP9, EIF4G1, EIF3B, UBTF, PRRC2A, GANAB, PBX2, SUPT6H, HNRNPUL1, TAF15, HNRNPL, SRRM2, ANKRD52, BLTP2, KHSRP, PRPF8, ATXN2L, IPO7, KDM5C, CNOT1, UPF1,
HNRNPUL2, GCN1, SF1, POM121, ZDHHC5, CPSF7, DIAPH1, PRPF19, DDX42, FAM120A, HUWE1, ISY1-RAB43, CCAR2, LMNB1, TRRAP, HIRA, HDGF, PTBP1, ATXN7L3, NACC1, FUS, FAM168B, LRRC59, ACTR2, HTT,
ILF3, TRAPPC10, ZFP91, LARP1, AKT1, CMTR1, GNB1, PABPC1, UBR4, DDX17, SEC61A1, SEPTIN9, HNRNPU, SNRNP200, SLC39A7, SZRD1, INPPL1, CARM1, YBX1, KDM2A, EEF2, HDLBP, HCFC1, TATDN2, PLCG1,
NUP153, APH1A, KHNYN, PPP6R1, SMG5, MOGS, GATAD2A, MLEC, BAG6, INCENP, NUP210, XPO1, LMNB2, POLR2A, GLYR1, NOMO1, DIDO1, TRIP12, SSRP1, SP1, KPNB1, TAOK2, UBQLN1, TRIM28, SERBP1,
SFPQ, MINK1, SEC16A, WDR82, PTPN11, NUP205, ASXL1, KDM3B, DLST, EIF4B, BAZ2A, PIEZO1, DAZAP1, ABCC1, UBE3C, DHX38, PABPC4, RAB35, SRRT, SENP3, SLC7A1, ZC3H7B, CNOT3, RCC2, ETF1,
MYH9, SREBF2, TM9SF3, PRKCSH, STRN, ARF3, ADAR, CHD4, SMARCD1, CLTC, NFE2L1, FUBP3, SRCAP, SMG7, LASP1, USP7, DDX39B, PIP5K1A, CHD3, MCM3AP, CLUH, SMARCD2, ZNF664, ESYT2, PICALM,
EIF4H, CAD, BCL9L, WDR1, ABL1, PDCD6IP, DNM2, ATXN1L, TGOLN2, NUFIP2, TRIM25, OXSR1, ANAPC2, ATP1A1, VARS1, POM121C, SEC24C, LENG8, ADIPOR2, HYOU1, MTPN, CALR, MPRIP, CDC42BPB, GTF3C1,
HNRNPD, EIF3A, CERS2, BRD2, GPR107, XPOT, ERGIC1, LDB1, AP3D1, TPT1, UBE2E1, PPP3R1, STT3B, UBE2Z, MAML1, TRAF7, PTPA, ERF, MAPKAPK2, AP2B1, ACTN4, DHX9, HDAC1, MDN1, UGGT1,
MDC1, USP19, MTA2, USP5, LRPPRC, FLII, ARHGEF11, DVL3, RALGAPB, DHX37, DCAF15, PRRC2B, INTS1, PRKDC, PCNX3, CTDSP2, ZDHHC20, PI4K2B, NUP188, ARCN1, NOP14, SKI, PHRF1, WDR26, NSUN2,
TCF3, PATL1, TCF20, OSBP, SRSF1, PKM, HNRNPUL2-BSCL2, PES1, ARHGAP35, PLCB3, CIZ1, CHERP, SART1, KLF16, EP400, STK24, ARHGEF2, MTMR1, MAPKAP1, FLNA, MYBBP1A, SYMPK, KIFC1, TFDP1, PURB,
TLN1, ATP2A2, MTOR, SMCR8, USP12, P4HB, SLC4A2, SF3A1, SH3BP5L, UBAP2L, NDST1, NSD1, NOMO2, RPL23AP42, TOPBP1, NEURL4, ILRUN, SETD1A, IGF2R, WNK1, SND1, TOMM20, SUPT5H, NPLOC4, KLF13,
RBM12, RUSF1, PPP1CC, ZNF592, CHMP4B, HEATR1, IRAK1, PPP1R9B, FBRS, SBF1, UBA1, DENND4B, SNRNP70, CAPRIN1, ELF4, RAPGEF1, GTF2I, NELFB, REXO1, CANX, ARFGEF2, CLASRP, DDX23, SCAF1, USP24

Transcription factor: UBP1 (upstream binding protein 1)
